Organism: Homo sapiens
Source: miEAA, miRWalk GO mature

microRNAs (20):
- hsa-miR-744-5p
- hsa-miR-324-3p
- hsa-miR-130b-3p
- hsa-miR-20a-5p
- hsa-miR-155-5p
- hsa-miR-193b-3p
- hsa-miR-16-5p
- hsa-miR-1229-3p
- hsa-let-7c-5p
- hsa-miR-335-5p
- hsa-miR-23b-3p
- hsa-miR-615-3p
- hsa-miR-204-5p
- hsa-miR-137-3p
- hsa-miR-1-3p
- hsa-miR-19b-3p
- hsa-miR-500a-5p
- hsa-miR-26b-5p
- hsa-miR-24-3p
- hsa-miR-125b-5p

microRNA set: GO0032452 histone demethylase activity
